Set: MP_DECREASED_CIRCULATING_GONADOTROPIN_LEVEL
Species: Mus musculus
Database: MSigDB 2026.2.Mm, Mammalian Phenotype Ontology
Description: less than the normal blood concentration of the peptide hormones that stimulate gonadal functions such as gametogenesis and sex steroid hormone production in the ovary and the testis
Exact source: MP:0003363

Members (55):
Acvr2a, Adcyap1, Amh, Ar, Cdk4, Cga, Chd7, Clock, Cort, Crebrf, Crtc1, Esr1, Foxn1, Fshb, Ggt1, Ghr, Gnrh1, Gnrhr, Inha, Irs2, Jund, Kiss1r, Lats1, Lep, Lhcgr,
Lhx3, Lin28a, Mark2, Mir205, Mir205hg, Nhlh2, Nos1, Npc1, Npepps, Nr1h3, Ntrk2, Otx2, Pgr, Pou1f1, Prl, Prop1, Sirt1, Six6, Slc30a10, Sod1, Sst, Tac2, Tacr2, Tacr3, Tnfaip3,
Trhr, Trpc5, Ube2q1, Usp26, Vip
